GO term: aromatic amino acid transmembrane transporter activity
Species: Pseudomonas aeruginosa PAO1
Database: Gene Ontology annotations
Description: Enables the transfer of aromatic amino acids from one side of a membrane to the other. Aromatic amino acids have an aromatic ring.
Identifier: GO:0015173
Parent terms: is a carboxylic acid transmembrane transporter activity
Child terms with annotated genes: L-phenylalanine transmembrane transporter activity (4)
Aspect: molecular function
Evidence codes: IEA electronic annotation

Genes annotated directly (2):
- mtr (tryptophan permease): enables, IEA
- PA1916 (amino acid permease): enables, IEA

Further genes annotated to more specific terms (4):
- PA4912 (branched-chain amino acid ABC transporter)
- PA4910 (ABC transporter ATP-binding protein)
- braD (branched-chain amino acid ABC transporter permease BraD)
- braF (ABC transporter ATP-binding protein)
